# ERCC6 (CSB) And EHMT2 (G9a) Positively Regulate rRNA Expression R-HSA-427389

Organism: Homo sapiens
Source: Enrichr library Reactome 2022
Set type: genes taking part in a curated pathway
Resource: https://reactome.org/download-data

Genes (45):
CBX3, CHD3, CHD4, DPEP3, EHMT2, ERCC6, GATAD2A, GATAD2B, H2AB1, H2AC14, H2AC19, H2AC20, H2AC4, H2AC6, H2AC7, H2AJ, H2AX, H2AZ1, H2AZ2, H2BC1, H2BC11, H2BC12, H2BC12L, H2BC13, H2BC14,
H2BC15, H2BC17, H2BC21, H2BC26, H2BC3, H2BC4, H2BC5, H2BC9, H3-3B, H3C13, H3C7, H4C15, HDAC1, HDAC2, MTA1, MTA2, MTA3, RBBP4, RBBP7, TTF1
